Organism: Homo sapiens
Source: Harmonizome dataset HMDB Metabolites of Enzymes
Set type: metabolite
Association: protein-metabolite associations by manual literature curation
Measurement: association by literature curation

Genes (77):
PLA2G10, ATP8B1, PLD2, PNPLA6, CHPT1, PLA2G5, ATP10B, PLD3, PLSCR1, CHKA, LPCAT3, PLSCR5, LPCAT2, PLA2G12B, SCGB1A1, PLA2G2D, MOGAT2, ATP8A2, ATP11C, APOA5, PLA2G6, PLCD3, PCYT1A, PLTP, LPCAT1,
PLA2G4A, PLD1, PEBP4, ATP8B4, PLA2G4E, ATP10D, PLSCR3, CEPT1, PCTP, ATP11B, PLB1, PCYT1B, ATP8B3, ARFGAP1, BDH1, SGMS2, ABCB4, PLA2G3, PLD6, PLA2G4D, ATP8A1, SGMS1, PTDSS1, PLD4, CLC,
PLA2G1B, PLA2G2F, LRAT, PEMT, PITPNB, PLA2G15, ATP10A, PLA2G12A, LYPLA2, PLA2G4C, ATP11A, ATP8B2, PLA2G2A, PITPNM3, ATP9A, PITPNM1, PLA2G4F, PLA2G4B, PLSCR4, LCAT, PEBP1, PLA2G2C, LYPLA1, PLSCR2, PITPNM2,
PITPNA, PLA2G2E

Set: PC(14:1(9Z)/22:4(7Z,10Z,13Z,16Z))
Link: http://www.hmdb.ca/metabolites/HMDB07922
